# Parabrachial nucleus, lateral division, dorsal lateral part

Organism: Mus musculus
Source: Enrichr library Allen Brain Atlas
Set type: genes expressed above or below the brain average in a brain structure
Resource: http://www.brain-map.org/

Up-regulated or higher (301):
Cdkn1b, Igsf10, Hbegf, Cep295nl, Usp6nl, P2ry13, Gja5, Aida, Atp2a3, Myl9, Ltbp1, Calb2, Pdcl, Ogg1, Klhl8, Gpr63, Apln, Tnni3, Asb4, Ntn1, Kpna7, Lrat, En1, Lpcat3, Nup54,
Itpripl2, Doc2b, Nup210l, Tacr2, Tbp, Gpr180, Drd5, Palld, Slc4a4, Sall2, Col18a1, Svep1, Max, Ppp2r5b, Fabp7, Mtus1, Otop3, Tacr1, Pard3b, Ceacam1, Ttll5, Timp4, Pde5a, Cbll1, Syne2,
Neurod1, Slc9a3, Crygb, Wdr59, Sun3, Spaca3, Pappa2, Polg2, Stk17b, S100a1, Cyth3, Mzt1, Arap1, Stag2, Il12a, Wdr54, Heatr5a, Ptch1, Cad, Rwdd2a, Glra3, Upk2, Cxxc4, Arhgap31, Klhl14,
Col1a1, Hpse, Pcdhgb4, Enpp4, Rps20, Krt39, Nsun4, Fabp2, Grp, Tsks, Klk10, Cd209b, Nek2, Fam107a, Mgat4c, Snrk, C1ORF21, Cyb5r2, Exph5, Gjd4, Tmem47, Spag11b, Sparc, Slc1a6, Ggps1,
Orai3, Mcoln3, Golim4, Higd1a, Rps6ka1, Fam107b, Smad9, Rimklb, Col1a2, C19ORF45, Gdpd2, S100a14, Hey2, Homer3, Lgi4, Nkain4, Zfp526, Calcb, Far2, Smarcd2, Pnck, Trhr, Lpcat2, Cygb, Mab21l1,
Cfl2, Phf8, C3ar1, Slc6a2, Gdf3, Or5ar1, Smad2, Spats1, Cdx4, Maoa, Gpld1, LOC101929469, Prss57, Arl10, S100a13, Klhl1, Cited1, Pcdhgc4, Krt27, LOC100129924, Gdpd1, C1ORF112, Errfi1, Prkg1, Nfe2l3,
Clpb, Krt40, Zcchc4, Prox2, Pcsk6, Lilrb4a, Gdf10, Shroom4, Ptk6, Treml1, Me1, Il16, Astn2, Styxl2, Prop1, Adipor1, Cep76, Cp, Amigo3, Kcnj1, Smarcal1, Slc25a18, Dhx35, Pygl, Oas2,
Pheta2, Dap, Arhgap5, Tmx3, Tjp2, Irx4, Htra4, C3ORF58, Dnase1, Lhx1, Fmod, Dpf3, Tmem150b, Hnrnpr, Grid2, C17ORF99, Pbx3, LOC100507656, Npas3, DYNLT1, Pax5, Slc2a2, Csf3r, B3gnt5, Spry3,
Trpc3, Itga8, Grin2c, Fhit, Appl2, Nfatc2, Ptov1, Ppl, Plpp4, Hoxc8, Rnf5, Vsx1, ZNF449, Rac3, Rprd1b, Chn2, Ebf2, Fgf7, Wdfy2, Mecp2, Kitl, Fchsd2, Kcnk5, Fignl1, Cbln3,
Rfx4, Ripor3, Chd7, Rpgrip1l, C5ORF63, Cbln1, Wfdc8, Tsen15, Acot2, Vtn, Fam181b, Mapkbp1, Psd2, Sh3tc1, Il1rl1, Cpxm1, Nhej1, Cdh15, Gpsm1, Rundc3b, Myorg, Cdc42ep4, Ngfr, C11ORF74, Dll1,
Dcaf15, Dnm3, Dnajc12, Mustn1, Fbxo24, Casq2, Mmp24, Galnt5, Spats2l, Syne1, Pcp2, Irak1bp1, Aqp4, Cadm3, Paqr6, Gng13, Mybpc3, Sh2d6, Nek3, Atxn7, Rgs10, Ptprc, Tnc, Icmt, Hsd11b1,
Phtf1, Btnl9, Slc22a4, Hipk2, B3galnt2, Hmcn1, Tbc1d5, Zfp219, Odf2, Abcc4, Chst8, KIAA2018, Coxfa4l2, Cdk6, Hjv, Stbd1, Apoh, Gjb6, Slc18a2, Amigo2, ZNF780B, Prkaa1, Ncam1, Plxdc1, En2,
Adgrg6

Down-regulated or lower (300):
Homer2 Mkrn1 Mypn Fancb Coq8b Pdik1l Pla2g4a Cib3 Maml3 Gbp7 Rbm4b Gp6 Mtmr10 Tas2r146-ps1 Or2t6 Rad54l Gask1a Slc16a5 Mgam Tmem160 Kcne4 OR4C45 Tmem79 C20ORF141 Ccdc182
Spryd4 Gmds Tbck Fzd6 Deptor Tsen34 Trib3 Pck1 C11ORF94 Pou2af3 Gas2l1 Mgat1 Pik3c2a Arrdc2 Nadsyn1 REG1A Tlr9 Lep Srbd1 Ehd2 Nemp1 Cinp C10ORF11 Mzf1 Ddx39a
Adamts6 Kprp Mrps23 C12ORF60 Sardh Zfp42 Klrg1 Snrpd2 Sh3rf3 Farp2 Rassf7 Pate2 Tnfaip8l1 Wdsub1 Timm22 Surf6 Cd86 A3galt2 Alpi Vps4a Arpc1a Or8d4 Ftcd Slc12a7 C4ORF17
Med7 Eif2s1 Bhmt Zxdc Slc26a2 Fcf1 Mbl2 CYP3A5 Hao2 Aurkc Il4 Uqcrq Ttl Dph3 Tiparp Itgam Rcc1l Angel2 Tfap2d Chek1 Ankrd28 OR1L6 ZNF416 C19ORF25 Sds
Slc2a9 Fzd2 Alg9 Trpm6 Bcl2l2 Cmpk1 Fgf3 Cldn6 Ppp1ca Ccnj Pkp4 Adat1 Tram2 Ebp Naa16 Smtnl2 Rpap3 Dera Aldh3b1 Krtcap2 Cdk5 Nkain2 Mei1 Eddm3b Pecr
Sfxn2 Apcs Myl12b Adm Spata7 Ano2 Plpp2 Baiap2l2 Scn7a Cenpo Vps16 Cnmd Mb Tapbpl Il18bp Gemin5 Adam21 Slc4a1 Atp11b Gpx8 Rnf2 Enpp3 Gpc4 Nectin2 Bpifa3
Plek2 Neurl2 Prpf40b Vkorc1 Klhl21 Cdc14b Qprt Ppp1r3a C8ORF37 Sec16a Galc Ctsk Npm3 Anxa13 Zfp365 Il34 Mapk1ip1l Cimap1c Trip13 Btk Adpgk Or2t1 C1QTNF9B Pla1a Aspdh
Slc16a3 Riok1 Tmem209 Adamts20 Lipc Magt1 Enox1 Ppef2 Casp8ap2 Slc5a8 Slc25a32 C6ORF15 Limk1 Mpg Arhgap30 Mark4 Mpzl3 Entpd5 Sec63 Cfap68 Cfb Prox1 Rybp Stk3 Ap4m1
Dhfr C1ORF85 G6pc1 Acvr1c Kcnh6 Abl2 Insl5 Foxg1 Avpr2 Mettl22 Rad51ap1 Klhl36 Ccs Nck2 Glipr2 ISY1-RAB43 Cdc42ep5 Ifit1bl2 Plac1 C12ORF73 C10ORF62 Tpp2 Shmt1 Mtfr1 C1d
Peli1 Stag3 Sft2d2 Cnga1 Ros1 Pgk2 Serp1 Mtmr6 Lancl2 Psmb8 Srpx Asb15 Acot8 Ap3b1 Tpd52l1 Pdc Vps54 Tmem119 Lama4 Cuzd1 Otos Musk LOC100130301 Nop16 Mlx
Stxbp2 C12ORF10 Prdm9 LOC102723899 Ddx3x Tbc1d2b Fcgr2b Cdc42ep2 OR2T8 Cxcl17 Crabp2 COMMD3-BMI1 Evi2b Klhl34 Zdhhc4 Clec4g Dnase2a Tent5b Rfxank Nxph2 Gtf3c5 Dpm3 Efcab7 Gemin4 Tarm1
Wdr74 Poc1a Eaf2 Hsd17b10 C16ORF96 Aknad1 Bhlha15 Atp6v1e1 Egr4 Nrarp Grhpr Arr3 Myl6b Tsga13 C14ORF166 Terb1 Lin9 Zfp786 Ciao3 Eif4enif1 Twf2 Tmem53 Ccdc78 Eefsec Pigw
